Gene list: PMC7071724-13287 2020 1622 MOESM6 ESM.xls-down Diff Vs Undiff-Unnamed 7
Species: Homo sapiens
Database: Enrichr library Rummagene signatures
Study: PMC7071724
Set type: gene sets mined from supplementary tables of open-access papers
Resource: https://rummagene.com/

Labelled down (85):
- AKIRIN1 (akirin 1)
- MAZ (MYC associated zinc finger protein)
- UNC13D (unc-13 homolog D)
- TMEM184B (transmembrane protein 184B)
- RNF180 (ring finger protein 180)
- OLFML2A (olfactomedin like 2A)
- DOHH (deoxyhypusine hydroxylase)
- H2BC5 (H2B clustered histone 5)
- FAM149A (family with sequence similarity 149 member A)
- ECH1 (enoyl-CoA hydratase 1)
- PREB (prolactin regulatory element binding)
- WFS1 (wolframin ER transmembrane glycoprotein)
- TMEM220 (transmembrane protein 220)
- STX7 (syntaxin 7)
- CEP295NL (CEP295 N-terminal like)
- ANGPTL8 (angiopoietin like 8)
- OR1A2 (olfactory receptor family 1 subfamily A member 2)
- TBC1D16 (TBC1 domain family member 16)
- ATAD5 (ATPase family AAA domain containing 5)
- GRK4 (G protein-coupled receptor kinase 4)
- PRCC (proline rich mitotic checkpoint control factor)
- MPPED1 (metallophosphoesterase domain containing 1)
- CRYBB3 (crystallin beta B3)
- MS4A10 (membrane spanning 4-domains A10)
- TEKT3 (tektin 3)
- CAP2 (cyclase associated actin cytoskeleton regulatory protein 2)
- FADS3 (fatty acid desaturase 3)
- TNNT1 (troponin T1, slow skeletal type)
- COQ10B (coenzyme Q10B)
- MIMS2 (mitochondrial inner membrane structural 2)
- MSH5 (mutS homolog 5)
- CDK5RAP3 (CDK5 regulatory subunit associated protein 3)
- RHO (rhodopsin)
- GADD45B (growth arrest and DNA damage inducible beta)
- TBC1D20 (TBC1 domain family member 20)
- ZBTB16 (zinc finger and BTB domain containing 16)
- ADGRA1 (adhesion G protein-coupled receptor A1)
- KIAA0930 (KIAA0930)
- NEIL1 (nei like DNA glycosylase 1)
- ZNF746 (zinc finger protein 746)
- MVB12B (multivesicular body subunit 12B)
- LDLRAD1 (low density lipoprotein receptor class A domain containing 1)
- ACOT8 (acyl-CoA thioesterase 8)
- DIRAS2 (DIRAS family GTPase 2)
- N4BP1 (NEDD4 binding protein 1)
- VASH1 (vasohibin 1)
- DRC4 (dynein regulatory complex subunit 4)
- ANO2 (anoctamin 2)
- PPDPF (pancreatic progenitor cell differentiation and proliferation factor)
- POU6F2 (POU class 6 homeobox 2)
- HOXD8 (homeobox D8)
- FBXL7 (F-box and leucine rich repeat protein 7)
- KCNK15 (potassium two pore domain channel subfamily K member 15)
- SLC4A2 (solute carrier family 4 member 2)
- ABCB9 (ATP binding cassette subfamily B member 9)
- ST3GAL1 (ST3 beta-galactoside alpha-2,3-sialyltransferase 1)
- KIAA1614 (KIAA1614)
- B3GNT6 (UDP-GlcNAc:betaGal beta-1,3-N-acetylglucosaminyltransferase 6)
- ANGPTL4 (angiopoietin like 4)
- PMEL (premelanosome protein)
- PPFIA4 (PPFI scaffold protein A4)
- SLC38A8 (solute carrier family 38 member 8)
- AP2A2 (adaptor related protein complex 2 subunit alpha 2)
- NKD2 (NKD inhibitor of Wnt signaling pathway 2)
- SLC5A9 (solute carrier family 5 member 9)
- OR1A1 (olfactory receptor family 1 subfamily A member 1)
- FILIP1 (filamin A interacting protein 1)
- KATNB1 (katanin regulatory subunit B1)
- CKMT2 (creatine kinase, mitochondrial 2)
- HAX1 (HCLS1 associated protein X-1)
- ERN1 (endoplasmic reticulum to nucleus signaling 1)
- ANKFY1 (ankyrin repeat and FYVE domain containing 1)
- SMARCD2 (SWI/SNF related BAF chromatin remodeling complex subunit D2)
- NTRK1 (neurotrophic receptor tyrosine kinase 1)
- AGL (amylo-alpha-1,6-glucosidase and 4-alpha-glucanotransferase)
- SLC6A12 (solute carrier family 6 member 12)
- FAM110B (family with sequence similarity 110 member B)
- RIMS1 (regulating synaptic membrane exocytosis 1)
- DPYS (dihydropyrimidinase)
- WNK1 (WNK lysine deficient protein kinase 1)
- RTN2 (reticulon 2)
- IRGQ (immunity related GTPase Q)
- TUBB3 (tubulin beta 3 class III)
- SKA3 (spindle and kinetochore associated complex subunit 3)
- XAB2 (XPA binding protein 2)
